# MP:0010234 abnormal vibrissa follicle morphology

Organism: Mus musculus
Source: Enrichr library MGI Mammalian Phenotype 2017
Set type: genes associated with a phenotype

Genes (10):
- Abcc6 (ATP-binding cassette, sub-family C member 6)
- Chuk (conserved helix-loop-helix ubiquitous kinase)
- Ctnnb1 (catenin beta 1)
- Dsp (desmoplakin)
- Enpp1 (ectonucleotide pyrophosphatase/phosphodiesterase 1)
- Hr (Hr, lysine demethylase and nuclear receptor corepressor)
- Hras (Hras proto-oncogene, GTPase)
- Pkp3 (plakophilin 3)
- Spink5 (serine peptidase inhibitor, Kazal type 5)
- St14 (suppression of tumorigenicity 14 (colon carcinoma))
